hereditary spastic paraplegia 74
Rattus norvegicus, Alliance of Genome Resources disease annotations

A hereditary spastic paraplegia that has material basis in mutation in the IBA57 gene on chromosome 1q42.

Identifier: DOID:0110819
Synonyms: autosomal recessive spastic paraplegia 74; SPG74
Parent terms: is a autosomal recessive disease; is a hereditary spastic paraplegia
Evidence codes: IEA electronic annotation

Associated genes (1):
- Iba57 (iron-sulfur cluster assembly factor IBA57): implicated via orthology, IEA based on IBA57 (Hsa)
